Organism: Rattus norvegicus
Source: Rat Genome Database disease ontology annotations
Evidence codes: IMP mutant phenotype

Genes annotated directly (1):
- Lep (leptin): IMP PMID:21328617

Further genes annotated to more specific terms (218):
Slc25a4 Il7 Myo1b Rpl28 Hycc2 Hcrt Ramp2 Lif Apbb2 Crh Cd14 Tbce Ace2 F8 Large1 Masp2 Il4 Mrtfa Pomc Scnn1g Nfasc Fgf1 Adora2a Atp7b Atg7
Scd Trio Snca Sirt4 Mmp12 Mest Cebpb Adgrv1 Ryk Tnf Tes Prkd3 Ndc1 Ins1 Prps1 Stim2 Setbp1 Mstn Rps8 Jak2 Sts Lpgat1 Csf2 Tert App
Tacr1 Oxt Nfe2l2 Cpe Epo Htr2c Il6 Scd2 Zwilch Abca4 Aaas Gnrh1 Sirt1 Galt Cavin1 Ythdc1 Cd27 Mt1a Bcat1 Vim Fggy Npy Serpinb6a Hdhd2 Pcyox1
Gh1 Ddo Atp8b1 Gdf15 Tlr3 Copg2 Ndufb9 Anxa5 Myd88 Sorbs2 Kcnmb1 Rps28 Tymp Il1b Ryr1 Lrrk2 Piga Clic4 Mir21 Pik3ca Palm2akap2 Anxa2 Lepr Crebbp Fto
Akr1c2 Ppard Fbxo21 Otud7b Tgfb1 Ido1 Abcg5 Pycard Lbp Sparc Zfp36 Mapt Nus1 Rfng Coq7 Drd2 Ins2 Cdh6 Sod1 Nppc Nsd1 Cln6 Fstl1 Cd36 Gnb3
Metrnl Fbn1 Npr3 Sptbn1 Sri Dars2 Gpr55 Arhgef12 Mycbp2 Slu7 Azgp1 Psen1 Mc4r Adipoq Nid1 Palld Hdac3 Vdr Mgme1 Alpk1 Ptgs2 Igf1 Lta Cyp2d4 Taf1
Tsc22d3 Grb14 Col2a1 Lpin1 Atp13a2 Ezh2 Igfbp5 Pdx1 Mprip Iqgap1 Ahr Myo10 Asip Zdhhc2 Pthlh Map3k7 Acadm Ctsd Tfam Fst Sepsecs Il2ra Insig2 Parl Il10
Tsen2 Tnfrsf1a Slc45a2 Mmp2 Atp2a1 Sipa1l1 Mefv Tlr4 Atg5 Dnah11 Igf2bp1 Cav1 Bard1 Abcg1 Slc6a3 Ep300 Kcnma1 Cnr1 Vps13d Me1 Ghrl Mapre1 Ace Apc Fez2
Ddx42 Il1rn Ctla4 Tpm4 Calm1 Sestd1 Fbln2 Dync1li2 Nalcn Ltf Gsn Cnr2 Atp2a2 Ppara Map4 Hnf4a Osbpl8 Nek7

Disease: Body Weight Changes
A clinical manifestation consisting of alterations in an individual's weight from his or her norm.
Identifier: DOID:9003287
Synonyms: Body Weight Change
Parent terms: is a Body Weight
Child terms with annotated genes: Weight Loss (109); Weight Gain (122)
